# PMC7595134-NIHMS1544918-supplement-1.xlsx-T2 12- Genes Published datasets-ALS DOWN

Organism: Homo sapiens
Source: Enrichr library Rummagene signatures
Set type: gene sets mined from supplementary tables of open-access papers
Resource: https://rummagene.com/

Labelled down (66):
SCEL, FLT3, S100A14, RDH8, NRARP, ETNK2, GIP, QPRT, STEAP4, BCAM, CFAP53, GPR139, CRB3, MSH5, PLAC8, RLN3, NPY5R, BOK, ROBO4, SAA1, TH, PLA2G3, CLPS, CTRB2, B9D1,
DIO3, GPRC6A, CYP17A1, ARR3, KCNE5, FABP1, UPK1B, F11, PLA2G5, PCBD1, TNP1, PTGER3, SEMA3B, AMOTL2, BSX, DLK2, MYOG, NMU, SERPINA11, NOS3, CIDEA, KIF12, SAA2, SCRG1, LRRC34,
LIMS2, ITIH3, PCP4, SMCP, SNAI3, HSD17B3, ZIC5, SLC34A3, MOGAT2, KCNQ1, LMAN1L, MYO1A, KCNK12, CST11, CTRB1, FGB

Study: PMC7595134
